# TG(18:2(9Z,12Z)/15:0/18:2(9Z,12Z))

Organism: Homo sapiens
Source: Harmonizome dataset HMDB Metabolites of Enzymes
Set type: metabolite
Association: protein-metabolite associations by manual literature curation
Measurement: association by literature curation

Genes (34):
- APOA1 (apolipoprotein A1)
- APOA4 (apolipoprotein A4)
- APOA5 (apolipoprotein A5)
- APOB (apolipoprotein B)
- APOC3 (apolipoprotein C3)
- APOE (apolipoprotein E)
- CD36 (CD36 molecule (CD36 blood group))
- CEL (carboxyl ester lipase)
- CES1 (carboxylesterase 1)
- CETP (cholesteryl ester transfer protein)
- CPT1A (carnitine palmitoyltransferase 1A)
- CPT1B (carnitine palmitoyltransferase 1B)
- CPT2 (carnitine palmitoyltransferase 2)
- DGAT1 (diacylglycerol O-acyltransferase 1)
- DGAT2 (diacylglycerol O-acyltransferase 2)
- LIPA (lipase A, lysosomal acid type)
- LIPC (lipase C, hepatic type)
- LIPE (lipase E, hormone sensitive type)
- LIPF (lipase F, gastric type)
- LIPG (lipase G, endothelial type)
- LPL (lipoprotein lipase)
- MGLL (monoglyceride lipase)
- MOGAT1 (monoacylglycerol O-acyltransferase 1)
- MOGAT2 (monoacylglycerol O-acyltransferase 2)
- MOGAT3 (monoacylglycerol O-acyltransferase 3)
- MTTP (microsomal triglyceride transfer protein)
- P4HB (prolyl 4-hydroxylase subunit beta)
- PLB1 (phospholipase B1)
- PNLIP (pancreatic lipase)
- PNLIPRP1 (pancreatic lipase related protein 1)
- PNLIPRP2 (pancreatic lipase related protein 2 (gene/pseudogene))
- PNPLA3 (patatin like domain 3, 1-acylglycerol-3-phosphate O-acyltransferase)
- PNPLA4 (patatin like domain 4, phospholipase and triacylglycerol lipase)
- SLC27A1 (solute carrier family 27 member 1)

Link: http://www.hmdb.ca/metabolites/HMDB52411
